bezafibrate
Homo sapiens, DSigDB

Evidence: PubChem bioassay activity

Targets (3):
- ABCB1 (ATP binding cassette subfamily B member 1)
- PPARD (peroxisome proliferator activated receptor delta): Ratio Potency (uM) 28.7233 uM; Potency 38.8952 uM; Ratio Potency (uM) 41.1999 uM
- PPARG (peroxisome proliferator activated receptor gamma): Ratio Potency (uM) 21.8724 uM
